GO term: cAMP response element binding
Species: Xenopus tropicalis
Database: Gene Ontology annotations
Description: Binding to a cyclic AMP response element (CRE), a short palindrome-containing sequence found in the promoters of genes whose expression is regulated in response to cyclic AMP.
Identifier: GO:0035497
Synonyms: cAMP-responsive element binding; CRE binding; cyclic AMP response element binding; cyclic-AMP response element binding; cyclic-AMP-responsive element binding
Parent terms: is a RNA polymerase II cis-regulatory region sequence-specific DNA binding
Aspect: molecular function
Evidence codes: IBA biological aspect of ancestor

Genes annotated directly: enables, IBA (4):
atf7, creb1, creb3l1, creb5
